microRNA set: morphogenesis of a branching epithelium (GO:0061138)
Species: Mus musculus
Database: miEAA, GO Annotations indirect mature

microRNAs (9):
- mmu-miR-3473c
- mmu-miR-202-3p
- mmu-miR-124-3p
- mmu-miR-17-5p
- mmu-miR-712-5p
- mmu-miR-202-5p
- mmu-miR-124-5p
- mmu-miR-343
- mmu-miR-145a-5p
